PMC6042731 F3
Homo sapiens, Enrichr library PFOCR Pathways 2023

Study: PMC6042731
Set type: genes read from a pathway figure of a published paper
Resource: https://pfocr.wikipathways.org/

Genes (12):
BUB3 CDC45 CDC6 CDK7 DBF4 E2F1 MDM2 PCNA PLK1 RAD21 SKP2 SMAD4
